Transcription factor: ARHGAP35 (Rho GTPase activating protein 35)
Species: Homo sapiens
Database: ChEA3 tissue library, skin
Content: genes co-expressed with the factor in samples of this tissue

Co-expressed genes (300):
CDC42BPB ATP2A2 SRCAP NDST1 SUPT6H GBF1 NCOR2 WASF2 HCFC1 MAP4 MAP4K4 MTCL2 TRAPPC10 RPTOR KIRREL1 MAPKAPK2 POLR2A PRRC2A ADD1 SEC16A FLNA HNRNPUL1 DYNC1H1 ZNF609 GNB1
SRRM2 SKI MYH9 ABL1 TRIO ATN1 PACS1 PRPF8 POM121C MAPKAP1 UBN1 ACTN4 HNRNPUL2-BSCL2 SPTAN1 ANKRD52 EIF4G1 TLN1 HUWE1 MGRN1 BLTP2 BCL9L SAFB FAM168B KMT2D MEF2D
CNOT1 CAPRIN1 LASP1 CNOT3 ZMIZ1 PPP1R9B ZNF592 DAG1 ATXN2L CHD3 XPO6 TEAD1 NFIX SEPTIN9 NACC1 RAPGEF1 ZC3H7B ZFAND3 TNRC18 GNAS EP300 MAST2 IGF2R CIC WNK1
UPF1 PATL1 SPECC1L ARHGEF2 GPR107 KLC1 MPRIP SAMD4B CLPTM1 APP GNAI2 CLASP1 HTT TCF20 SCAF4 ATXN7L3 PIP4K2B WDTC1 MSN PPP3R1 WDR82 PCNX3 ATRN CHD8 CTDSP2
ANKRD11 GTF2I NFIC CCAR2 FAM168A POM121 SH3PXD2A RP11-603B24.2 RAI1 PIP5K1A MTOR MTSS2 IQSEC1 AKT2 CARM1 ATXN1L DLST DVL3 LRP1 UBTF ERGIC1 YAP1 ARHGAP21 RRBP1 ACIN1
AP2A1 SEC61A1 SH3PXD2B MLLT1 GTF3C1 NOMO1 ZDHHC5 TPM4 EXOC7 RAB11FIP5 RAB11FIP3 SMARCA4 RGP1 HNRNPUL2 EIF4G2 VAC14 PCDHGB7 GANAB MRTFA ZER1 PPP6R1 TMEM184B MFN2 VCP UBA1
LAMP1 SZRD1 INPPL1 SCAF1 KDM5C MICAL2 GLYR1 AFF4 HDLBP PLXNB2 HIRA PTPN23 NPC1 PIEZO1 LSM12P1 NUMA1 RARA HIPK2 PTBP1 BAG6 GCN1 CLIP2 PLEC HK1 DLG4
EIF4H DLGAP4 ARCN1 PI4KA ICE1 ACTN1 HSPG2 YBX1 LSM14B DAB2IP FAT1 MEGF8 LRP10 ARHGEF11 LLGL1 SRC SYNGAP1 SYMPK GATAD2A RAB35 GNA12 SUN2 MAML1 TAOK2 LMNA
BAHD1 RP11-690I21.1 XPO7 LRP5 DHX38 ECE1 MYO1C RP11-1212A22.1 INTS1 ELF4 BEND3P3 ANO6 ARF3 RAVER1 CREB3L2 CTNNA1 SNRNP200 AP2B1 AP2A2 NFE2L1 SF3B2 ZHX3 NSD1 PALM2AKAP2 UBQLN1
PLCG1 GNA11 RIPOR1 LAMC1 RERE FAM120A AP3D1 NIBAN2 TRIP12 KHSRP MTA1 CSNK1D MMP14 BCAR1 SUPT5H TRAM2 CHD4 SLC41A1 CMTM1 PABPC1 CTC-281F24.5 ZFYVE9 SF3A1 CANT1 TNFRSF1A
MYOF AMER1 CIZ1 ARHGDIA SIN3B SMCR8 NUP98 FZR1 ABCA2 LZTS2 PKD1 SBF1 QSOX1 CASC3 EXT1 PIP5K1C KDM3B TMEM131 NUP188 NOP9 PPP1R18 TRAF3 PBX2 ZNF865 EHBP1L1
INF2 MARK2 EEF2 STRN4 REXO1 ITGB5 SMARCC1 TRRAP SH3BP5L SEC14L1 CYFIP1 OGDH LAMB2 DBN1 POLR1A ZNF512B PTPRS OCRL MADD ZSWIM8 SNX33 MECP2 PCDHGB5 RAB5C SELENON
